GO term: chromosome organization
Species: Arabidopsis thaliana
Database: Gene Ontology annotations
Description: A process that is carried out at the cellular level that results in the assembly, arrangement of constituent parts, or disassembly of chromosomes, structures composed of a very long molecule of DNA and associated proteins that carries hereditary information. This term covers covalent modifications at the molecular level as well as spatial relationships among the major components of a chromosome.
Identifier: GO:0051276
Synonyms: chromosome organisation; DNA condensation
Parent terms: is a organelle organization
Child terms with annotated genes: sister chromatid segregation (53); transcription-dependent tethering of RNA polymerase II gene DNA at nuclear periphery (9); sister chromatid cohesion (48); chromosome condensation (16); telomere organization (30); maintenance of DNA repeat elements (3); kinetochore organization (24); chromosome organization involved in meiotic cell cycle (45); synaptonemal complex organization (7); DNA conformation change (13)
Aspect: biological process
Evidence codes: IBA biological aspect of ancestor; IEA electronic annotation; IMP mutant phenotype

Genes annotated directly (6):
- CDT1B (CDT1-like protein B): acts upstream of or within, IMP PMID:22773747
- ABCB25 (ABC transporter of the mitochondrion 3): acts upstream of or within, IMP PMID:23104832
- CDT1A (CDT1-like protein A): acts upstream of or within, IMP PMID:22773747
- SYN1 (Rad21/Rec8-like family protein): acts upstream of or within, IMP PMID:16176934
- BIN4 (double-stranded DNA binding protein): acts upstream of or within, IMP PMID:18055605 | involved in, IBA
- RECQ4A (DNA helicase (RECQl4A)): acts upstream of or within, IMP PMID:18000056

Genes annotated directly: involved in, IEA (8):
- ATSMC2 (Structural maintenance of chromosomes (SMC) family protein)
- MIM (P-loop containing nucleoside triphosphate hydrolases superfamily protein)
- SMC2 (structural maintenance of chromosomes 2)
- SMC3 (structural maintenance of chromosome 3)
- SMC5 (structural maintenance of chromosomes 5)
- SMC6A (structural maintenance of chromosomes 6A)
- TTN7 (Structural maintenance of chromosomes (SMC) family protein)
- TTN8 (Structural maintenance of chromosomes (SMC) family protein)

Further genes annotated to more specific terms (179):
AT5G37478, AT3G48900, HTR11, GYRB2, AT5G10400, AT4G37210, AT1G11060, MSH5, SYN2, BUBR1, AHP2, TUBG1, AT4G14970, ZYP1b, EER5, RAD50, AT3G26020, ATB' GAMMA, AT2G05642, ZYP1a, AT2G05120, STN1, ETG1, AT5G15510, AT1G13460,
ATM, AT4G31880, AtPOT1a, AT3G54930, SYN3, AT5G44270, AT3G63480, RPA70D, GIP1, RAD51, AT5G50930, AT5G23610, AT1G13370, AT1G09200, GIP2, AT1G63540, ATRX, AT5G12360, AT2G32000, AT2G37420, RCK, AT5G25510, AT5G47690, AT4G40030, ASY3,
DMC1, HEB1, HEI10, ATB' ALPHA, MIS12, MPS1, ATB' DELTA, AT4G15890, AT5G10390, AT3G27360, AT1G78790, ASY1, AT4G40040, AT2G13720, RHL2, AT5G10980, AT5G52220, GYRA, MGH3, PRD3, AT2G36200, PLT1, AT1G61030, AT3G28370, PRD1,
TOP6B, ATR, CENP-C, AtPOT1b, AT1G59660, EMB1674, TOP1BETA, SUN1, AT5G65360, XRCC3, MMD1, AT1G03290, RPA1A, AT5G10950, AT1G08390, AT2G04395, AT3G21650, AT2G44580, AT3G56900, AT4G18490, CTC1, AT1G75600, AT2G30620, RBR1, SDS,
AT2G28620, AT5G04320, AT1G48360, AT4G24710, AT3G56250, SCC3, HEB2, HON4, RAE1, ATZW10, AT3G03920, SAR1, SWI1, MDO1, PHS1, AT3G44960, MUS81, AT5G10710, AT1G33500, AT3G01015, RAD51D, EMB2656, AT4G31210, HTR12, AT3G14120,
AT1G79950, TERT, HMGA, ATSPO11-1, GYRB1, AT4G19130, AT1G72030, PKDM7D, PLT2, KU70, AT5G07170, RPA70C, AT2G20635, MSH4, AT1G18550, TOPII, AT1G06760, AT4G05360, AT5G05510, AT1G80810, EMB2795, RPA70B, TBP1, AT1G15940, SYN4,
TOP1ALPHA, EMB2773, CTF7, AT1G77600, AT5G51340, AT1G10390, SUN2, KU80, AT5G02520, TPX2, SPO11-2, CTF18, AT4G26701, TOP3A, MRE11, GCP2, AT3G57060, AT3G45850, AT5G12910, AT3G10440, ATB' BETA, AT1G52950, NUP155, ASY2, AT5G18180,
AT1G79890, AT3G60660, AT1G61000, MAD1
